Organism: Homo sapiens
Source: DisGeNET, all sources
Class: Finding

Score 0.1 to 0.3 (13):
- EFNA5 (ephrin A5)
- F5 (coagulation factor V)
- NEK1 (NIMA related kinase 1)
- SLC1A7 (solute carrier family 1 member 7)
- GCFC2 (GC-rich sequence DNA-binding factor 2)
- LHFPL6 (LHFPL tetraspan subfamily member 6)
- ABCA7 (ATP binding cassette subfamily A member 7)
- CAMTA1 (calmodulin binding transcription activator 1)
- PCA3 (prostate cancer associated 3)
- COL18A1 (collagen type XVIII alpha 1 chain)
- VPS13B (vacuolar protein sorting 13 homolog B)
- PRUNE2 (prune homolog 2 with BCH domain)
- RNU4ATAC (RNA, U4atac small nuclear)

Disease: Hippocampal atrophy
UMLS: C4315130
